# hypomyelinating leukodystrophy 19

Organism: Xenopus tropicalis
Source: Alliance of Genome Resources disease annotations
Evidence codes: IEA electronic annotation

A hypomyelinating leukodystrophy characterized by onset of transient neurologic abnormalities in early infancy with resolution within the first or second decades that has material basis in heterozygous mutation in the TMEM63A gene on chromosome 1q42.

Associated genes (1):
- tmem63a (transmembrane protein 63A): implicated via orthology, IEA based on TMEM63A (Hsa), tmem63a (Dre)

Identifier: DOID:0070400
Synonyms: HLD19; hypomyelinating leukodystrophy 19, transient infantile; TMEM63A-RELATED CONDITION
Parent terms: is a autosomal dominant disease; is a hypomyelinating leukodystrophy
